GlyGen Glycosylated Proteins
Organism: Homo sapiens
Source: Harmonizome
Proteins glycosylated by saccharide ligands from glycosylation site citations

G74645FT: CGA, CGB3, PTPRC
G31393GR: CDH5
G11460AB: F3, LTBP1
G07075ND: PTGDS
G52567OL: SELL, VWF
G37588ZB: KLK3
G11254FL: IGHG1, IGHG2, PSAP
G01378OV: VWF
G10374FO: IL2
G46252BF: IGHA1
G83213GG: EPO, HP, ITIH4, ORM1, SERPINA3
G68758PE: PLAT
G49743VF: CGA, CGB3, TFPI
G44953PJ: ACE2, IGHA2, IGHG1, IGHM, KLK3
G26775OX: EPO
G36004BS: F3
G89738LW: KLK3
G60041XW: KLK3
G50210FA: F3
G47447OK: PIGR
G99858XP: ACE2, PIGR
G06038KF: THBS1
G23616ZX: F3
G31380TD: EPO
G22981GY: IGHM
G98455QP: KLK3
G83006TR: PSAP
G65835SY: ITIH1, ITIH2
G27726WH: MUC2
G21290RB: CSN1S1, RNASE2
